# response to benzoic acid

Organism: Rattus norvegicus
Source: Gene Ontology annotations
Aspect: biological process
Evidence codes: IEP expression pattern

Any process that results in a change in state or activity of a cell or an organism (in terms of movement, secretion, enzyme production, gene expression, etc.) as a result of a benzoic acid stimulus.

Genes annotated directly (6):
- Nr0b1 (nuclear receptor subfamily 0, group B, member 1): involved in, IEP PMID:30476341
- Wnt4 (Wnt family member 4): involved in, IEP PMID:30476341
- Pou5f1 (POU class 5 homeobox 1): involved in, IEP PMID:30476341
- Rbp1 (retinol binding protein 1): involved in, IEP PMID:30476341
- Ddx4 (DEAD-box helicase 4): involved in, IEP PMID:30476341
- Star (steroidogenic acute regulatory protein): involved in, IEP PMID:30476341

Identifier: GO:0080021
Synonyms: response to benzoic acid stimulus
Parent terms: is a response to oxygen-containing compound
